Disease: Isolated permanent neonatal diabetes mellitus
Species: Homo sapiens
Database: Orphanet rare diseases and associated genes
Description: Permanent neonatal diabetes mellitus (PNDM) is a monogenic form of neonatal diabetes (NDM) characterized by persistent hyperglycemia within the first 12 months of life in general, requiring continuous insulin treatment.
Identifier: ORPHA:99885
Parent terms: is a Rare syndromic intellectual disability without multiple congenital anomalies/dysmorphic syndrome; is a Neonatal diabetes mellitus

Associated genes (6):
- GCK (glucokinase): disease-causing germline mutation(s), PMID:21844708 PMID:22498247 PMID:20301620
- ABCC8 (ATP binding cassette subfamily C member 8): disease-causing germline mutation(s), PMID:21844708 PMID:22498247 PMID:20301620
- PDX1 (pancreatic and duodenal homeobox 1): disease-causing germline mutation(s), PMID:20301620 PMID:22498247
- STAT3 (signal transducer and activator of transcription 3): disease-causing germline mutation(s) (gain of function), PMID:28073828
- KCNJ11 (potassium inwardly rectifying channel subfamily J member 11): disease-causing germline mutation(s), PMID:21844708 PMID:22498247 PMID:20301620
- INS (insulin): disease-causing germline mutation(s), PMID:21844708 PMID:22498247 PMID:20301620
